YvaF iModulon
Bacillus subtilis 168, iModulonDB, dataset modulome

Category: Other
Method: independent component analysis of an RNA expression compendium
Expression variance explained: 0.08%

Member genes:
- azoR2 (BSU_33540): azoreductase [Lipid transport and metabolism]
- yvaC (BSU_33550): unknown [Function unknown]
- yvaD (BSU_33560): subunit of unidentified multidrug transporter [Function unknown]
- yvaE (BSU_33570): subunit of unidentified multidrug transporter [Inorganic ion transport and metabolism]
- yvaF (BSU_33580): unknown [Transcription]
